# ARID5A

Organism: Homo sapiens
Source: Harmonizome dataset Pathway Commons Protein-Protein Interactions
Set type: interacting protein
Association: protein-protein associations from low-throughput or high-throughput protein-protein interaction data
Measurement: association by data aggregation

AT rich interactive domain 5A (MRF1-like). Members of the ARID protein family, including ARID5A, have diverse functions but all appear to play important roles in development, tissue-specific gene expression, and regulation of cell growth (Patsialou et al., 2005 [PubMed 15640446]).[supplied by OMIM, Mar 2008] (NCBI Entrez Gene Database, 10865)

Genes (9):
- UBD (ubiquitin like modifier D)
- ESR2 (estrogen receptor 2)
- UBC (ubiquitin C)
- THRA (thyroid hormone receptor alpha)
- RXRA (retinoid X receptor alpha)
- ATXN1 (ataxin 1)
- AR (androgen receptor)
- ESR1 (estrogen receptor 1)
- RARA (retinoic acid receptor alpha)

Link: http://www.ncbi.nlm.nih.gov/gene/10865
